Organism: Homo sapiens
Source: Harmonizome
Cell type markers across various tissues from human and mouse scRNA-seq

ACTA2, KRT14, KRT5, MYLK, TP63 (Basal epithelial cell_Breast_Human; Basal epithelial cell cell from Breast tissue from Human (CL_0002327) (CellMarker))
BCL6, CD200, CXCL13, IL21, PDCD1 (T follicular helper(Tfh) cell_Breast_Human; T follicular helper(Tfh) cell cell from Breast tissue from Human (CL_0002038) (CellMarker))
PTPRC (Hematopoietic cell_Breast_Human; Hematopoietic cell cell from Breast tissue from Human (CL_0000988) (CellMarker))
CD4, CD40LG, IL2RA, IL7R (CD4+ T cell_Breast_Human; CD4+ T cell cell from Breast tissue from Human (CL_0000624) (CellMarker))
CD44, PROM1 (Polyploid giant cancer cell_Breast_Human; Polyploid giant cancer cell cell from Breast tissue from Human (CellMarker))
CCR7, CD3D, CD3G (Naive CD4 T cell_Breast_Human; Naive CD4 T cell cell from Breast tissue from Human (CellMarker))
CCR7, CD3D, CD3G, CD8A, NKG7 (Effector CD8 T cell_Breast_Human; Effector CD8 T cell cell from Breast tissue from Human (CellMarker))
GPR25, OCRL (Exhausted T(Tex) cell_Breast_Human; Exhausted T(Tex) cell cell from Breast tissue from Human (CL_0011025) (CellMarker))
CCR7, LEF1 (Naive T(Th0) cell_Breast_Human; Naive T(Th0) cell cell from Breast tissue from Human (CL_0000898) (CellMarker))
CD4, DUSP1, IL17A, IL2RA, IL7R (Conventional T(Tconv) cell_Breast_Human; Conventional T(Tconv) cell cell from Breast tissue from Human (CellMarker))
ACTA2 (Stromal cell_Breast_Human; Stromal cell cell from Breast tissue from Human (CL_0000499) (CellMarker))
CD44 (Breast cancer stem-like cell_Breast_Human; Breast cancer stem-like cell cell from Breast tissue from Human (CellMarker))
CD3D, GNLY, KLRD1, NCR1 (Natural killer T(NKT) cell_Breast_Human; Natural killer T(NKT) cell cell from Breast tissue from Human (CellMarker))
CD34, KIT, PROM1 (Hematopoietic stem cell_Breast_Human; Hematopoietic stem cell cell from Breast tissue from Human (CL_0000037) (CellMarker))
CD44, NOTCH4, NT5E, THY1 (Mesenchymal stem cell_Breast_Human; Mesenchymal stem cell cell from Breast tissue from Human (CL_0000134) (CellMarker))
CD24, CD44, ITGA6, ITGB1 (Progenitor cell_Breast_Human; Progenitor cell cell from Breast tissue from Human (CellMarker))
CMA1, CPA3, CTSG, KIT, TPSD1 (Mast cell_Breast_Human; Mast cell cell from Breast tissue from Human (CL_0000097) (CellMarker))
KRT18, KRT8 (Luminal cell_Breast_Human; Luminal cell cell from Breast tissue from Human (CL_0002235) (CellMarker))
ALDH1A1, ALDH1A3 (Epithelial-mesenchymal transition cancer stem cell_Breast_Human; Epithelial-mesenchymal transition cancer stem cell cell from Breast tissue from Human (CellMarker))
MKI67 (Proliferative cell_Breast_Human; Proliferative cell cell from Breast tissue from Human (CellMarker))
CD24, CD44 (Epithelial progenitor cell_Breast_Human; Epithelial progenitor cell cell from Breast tissue from Human (CellMarker))
ZEB2 (T helper 1(Th1) cell_Breast_Human; T helper 1(Th1) cell cell from Breast tissue from Human (CL_0000545) (CellMarker))
KRT5 (Mammary stem cell_Breast_Human; Mammary stem cell cell from Breast tissue from Human (CL_0002451) (CellMarker))
ACTA2, MCAM, PDGFRB (Perivascular-like cell_Breast_Human; Perivascular-like cell cell from Breast tissue from Human (CellMarker))
ACTG2, CD24, CD44, ITGA6, MYLK, WIF1 (Basal progenitor cell_Breast_Human; Basal progenitor cell cell from Breast tissue from Human (CL_0002327) (CellMarker))
CCR7, LAMP3 (Myeloid dendritic cell_Breast_Human; Myeloid dendritic cell cell from Breast tissue from Human (CL_0000782) (CellMarker))
CD27, FOXP3, TGFB1, TGFB3 (Regulatory T(Treg) cell_Scalp_Human; Regulatory T(Treg) cell cell from Scalp tissue from Human (CL_0000815) (CellMarker))
IZUMO1R, TCF7, TRBC2 (Induced regulatory T (Treg) cell_Blood_Mouse; Induced regulatory T (Treg) cell cell from Blood tissue from Mouse (CL_0000902) (CellMarker))
CD4, CD6, IL2RA (FOXP3+ natural regulatory T (Treg) cell_Blood_Human; FOXP3+ natural regulatory T (Treg) cell cell from Blood tissue from Human (CL_0000792) (CellMarker))
CD6 (Natural regulatory T (Treg) cell_Blood_Human; Natural regulatory T (Treg) cell cell from Blood tissue from Human (CL_0000903) (CellMarker))

Collection: CellMarker Gene-Cell Type Associations
